# basic amino acid transmembrane transport

Organism: Canis lupus familiaris
Source: Gene Ontology annotations
Aspect: biological process
Evidence codes: IEA electronic annotation

The directed movement of basic amino acids from one side of a membrane to the other.

Genes annotated directly (3):
- SLC7A7 (solute carrier family 7 member 7): involved in, IEA
- SLC7A9 (solute carrier family 7 member 9): involved in, IEA
- SLC25A29 (solute carrier family 25 member 29): involved in, IEA

Further genes annotated to more specific terms (11):
- CLN3 (CLN3 lysosomal/endosomal transmembrane protein, battenin)
- LOC100683471 (cationic amino acid transporter 3-like)
- SLC22A2 (solute carrier family 22 member 2)
- SLC25A2 (solute carrier family 25 member 2)
- SLC38A4 (solute carrier family 38 member 4)
- SLC38A9 (solute carrier family 38 member 9)
- SLC47A1 (solute carrier family 47 member 1)
- SLC66A1 (solute carrier family 66 member 1)
- SLC7A1 (solute carrier family 7 member 1)
- SLC7A2 (solute carrier family 7 member 2)
- SLC7A6 (solute carrier family 7 member 6)

Identifier: GO:1990822
Parent terms: is a amino acid transmembrane transport; is a basic amino acid transport
Child terms with annotated genes: basic amino acid transmembrane export from vacuole (1); L-arginine transmembrane transport (12)
